SB-400868-A
Homo sapiens, Probes & Drugs

Targets (6):
- MAP2K4 (mitogen-activated protein kinase kinase 4): inhibitor; biochemical pActivity 5.72
- CSNK1A1 (casein kinase 1 alpha 1): inhibitor; biochemical pActivity 6.43
- TGFBR1 (transforming growth factor beta receptor 1): inhibitor; biochemical pActivity 7.3
- ACVR1B (activin A receptor type 1B): inhibitor; biochemical pActivity 7.06
- CSNK1D (casein kinase 1 delta): inhibitor; biochemical pActivity 6.82
- CSNK1E (casein kinase 1 epsilon): inhibitor; biochemical pActivity 6.58
